GO term: interleukin-35 complex
Species: Homo sapiens
Database: Gene Ontology annotations
Description: A protein complex that is composed of an interleukin-12 alpha subunit (p35, product of the IL12A gene) and an EBI3 subunit and is secreted into the extracellular space.
Identifier: GO:0070745
Synonyms: IL-35 complex
Parent terms: is a extracellular protein-containing complex
Aspect: cellular component
Evidence codes: IPI physical interaction

Genes annotated directly (2):
- EBI3 (Epstein-Barr virus induced 3): part of, IPI PMID:18033300
- IL12A (interleukin 12A): part of, IPI PMID:18033300
